# CDK6 (cyclin dependent kinase 6)

Organism: Homo sapiens
Source: KEA3, PhosphoSitePlus 2021 library
Content: substrates from PhosphoSitePlus

Substrates (15):
- CDKN1A (cyclin dependent kinase inhibitor 1A)
- CDKN1B (cyclin dependent kinase inhibitor 1B)
- CELF1 (CUGBP Elav-like family member 1)
- EGLN2 (egl-9 family hypoxia inducible factor 2)
- ELAVL1 (ELAV like RNA binding protein 1)
- FLNA (filamin A)
- FOXM1 (forkhead box M1)
- NPM1 (nucleophosmin 1)
- PFKFB3 (6-phosphofructo-2-kinase/fructose-2,6-biphosphatase 3)
- PKM (pyruvate kinase M1/2)
- RB1 (RB transcriptional corepressor 1)
- RBL2 (RB transcriptional corepressor like 2)
- RUNX1 (RUNX family transcription factor 1)
- TP53 (tumor protein p53)
- TSC2 (TSC complex subunit 2)
